GO term: N-acetyl-gamma-glutamyl-phosphate reductase (NADP+) activity
Species: Arabidopsis thaliana
Database: Gene Ontology annotations
Description: Catalysis of the reaction: N-acetyl-L-glutamate 5-semialdehyde + NADP+ + phosphate = N-acetyl-5-glutamyl phosphate + NADPH + H+.
Identifier: GO:0003942
Parent terms: is a oxidoreductase activity, acting on the aldehyde or oxo group of donors, NAD or NADP as acceptor
Aspect: molecular function
Evidence codes: IBA biological aspect of ancestor; IEA electronic annotation

Genes annotated directly (1):
- AT2G19940 (Putative N-acetyl-gamma-glutamyl-phosphate reductase): enables, IEA; IBA
